Organism: Homo sapiens
Source: Harmonizome dataset Pathway Commons Protein-Protein Interactions
Set type: interacting protein
Association: protein-protein associations from low-throughput or high-throughput protein-protein interaction data
Measurement: association by data aggregation

Genes (202):
AARD, ALYREF, ANP32A, ANP32B, AZU1, BANF1, C19orf53, CAPRIN1, CCDC59, CIRBP, CMSS1, CNBP, CRCP, CTCF, CTSG, DDB1, DDB2, DDX1, DDX21, DDX54, DDX6, DNAJC9, EEF1A1, EEF1A1P5, EEF1A2,
EIF4H, ELAVL1, FYTTD1, G3BP1, G3BP2, GFAP, GLUD1, GTF2I, H1-0, H1-10, H1-2, H1-4, H1-5, H2BC1, H3-3A, H3-4, H3-5, H3C15, H3C2, H4C6, HMGB1, HMGB2, HMGB3, HNRNPC, HNRNPD,
HNRNPDL, HNRNPL, HNRNPR, HNRNPU, HSPA8, IGF2BP1, IGF2BP3, KLF16, KLHL7, KPNA1, KPNA5, KPNA6, KPNB1, LIG3, LIN28B, LUC7L2, LYZ, MACF1, MAP4, MARK2, MNDA, MPG, MPO, MRPS23, MSH2,
MSH3, MSH6, MYO5A, MYO5C, NUCLEOLIN, NUP153, NXF1, PARP1, PARP2, PCBP1, PEG10, PLEKHF2, PNKP, POLB, POLG, POLG2, POLR1C, POLR1D, POLR2E, POLR2H, POLR3A, POLR3B, POLR3C, POLR3D, POLR3E,
POLR3F, POLR3H, POLRMT, POM121, PPAN, PRKDC, RALY, RBM14, RBM28, RBM3, RBM39, RBM4, RBMS1, RBMX, RECQL, RFC1, RFC2, RFC3, RFC4, RFC5, RNASE3, RNMT, RPA1, RPA2, RPA3,
RPL17, RPL22, RPL23, RPL23A, RPL24, RPL27A, RPL31, RPL35, RPL36A, RPL37, RPL38, RPL4, RPS10, RPS11, RPS13, RPS14, RPS15A, RPS17, RPS18, RPS2, RPS23, RPS24, RPS25, RPS26, RPS27,
RPS27L, RPS28, RPS29, RPS3, RPS4X, RPS6, RPS7, RPS8, RPS9, RSL1D1, RTCB, RTRAF, SLC25A3, SMARCA4, SMARCAL1, SMARCC2, SMARCE1, SNRPA1, SNRPD2, SPOP, SRP14, SRP9, SRSF2, SRSF3, SRSF4,
SRSF5, SRSF6, SRSF7, SSB, SSBP1, SUB1, SUV39H2, TFAM, THYN1, TOP1, TSLIG2, TSLIG3A, TSLIG3B, TTN, TUBA1C, TUBB, UBA52, UBC, UHRF1, USP10, USP9X, XPA, XRCC1, XRCC5, XRCC6,
YBX1, YBX3

Gene list: CGGBP1
CGG triplet repeat binding protein 1. CGGBP1 influences expression of the FMR1 gene (MIM 309550), which is associated with the fragile X mental retardation syndrome (MIM 300624), by specifically interacting with the 5-prime (CGG)n-3-prime repeat in its 5-prime UTR.[supplied by OMIM, Mar 2008] (NCBI Entrez Gene Database, 8545)
Link: http://www.ncbi.nlm.nih.gov/gene/8545
